RNA polymerase II basal transcription factor binding (GO:0001091)
Drosophila melanogaster, FlyEnrichr library GO Molecular Function 2018

Set type: genes annotated to a Gene Ontology molecular function

Genes (11):
TfIIA-L, Trf2, Trf, TfIIEalpha, TfIIFbeta, TfIIFalpha, Tbp, e(y)2, p53, Taf4, TfIIEbeta
